# autosomal recessive dyskeratosis congenita 1

Organism: Rattus norvegicus
Source: Alliance of Genome Resources disease annotations
Evidence codes: IEA electronic annotation

A dyskeratosis congenita that has material basis in an autosomal recessive mutation of the NOLA3 gene on chromosome 15q14.

Associated genes (2):
- Nop10l1 (NOP10 ribonucleoprotein like 1): implicated via orthology, IEA based on NOP10 (Hsa)
- Nop10 (NOP10 ribonucleoprotein): implicated via orthology, IEA based on NOP10 (Hsa)

Identifier: DOID:0070015
Synonyms: DKCB1
Parent terms: is a Autosomal Recessive Dyskeratosis Congenita
